body wall
Caenorhabditis elegans, WormEnrichr library Anatomy GeneRIF

Set type: genes linked to the term through PubMed papers that mention both

Genes (65):
- vig-1 (Hyaluronan/mRNA-binding protein domain-containing protein)
- ten-1 (EGF-like domain-containing protein;Teneurin-1;Tox-GHH domain-containing protein)
- tbx-2 (T-box protein 2)
- pxl-1 (Paxillin homolog 1)
- pxn-1 (Peroxidasin homolog pxn-1)
- col-99 (Cuticle collagen 99;Putative cuticle collagen 99)
- nhx-2 (Na(+)/H(+) exchanger protein 2)
- unc-129 (BMP-like protein unc-129)
- spon-1 (Spondin-1)
- tni-3 (Troponin I 3)
- aak-2 (5'-AMP-activated protein kinase catalytic subunit alpha-2)
- rho-1 (Ras-like GTP-binding protein rhoA)
- pdfr-1 (Calcitonin receptor-like protein 1)
- lin-39 (Homeobox protein lin-39)
- nfyc-1 (Nuclear transcription factor Y subunit nfyc-1)
- gstk-1 (Glutathione S-transferase kappa 1)
- ric-3 (Resistance to inhibitors of cholinesterase protein 3)
- let-721 (Electron transfer flavoprotein-ubiquinone oxidoreductase, mitochondrial)
- vpr-1 (Major sperm protein)
- pcm-1 (Protein-L-isoaspartate O-methyltransferase)
- plx-2 (Plexin-2)
- unc-130 (Forkhead box protein unc-130)
- dyb-1 (Dystrobrevin-1)
- let-2 (Collagen alpha-2(IV) chain)
- rde-4 (DRBM domain-containing protein)
- nfyb-1 (Nuclear transcription factor Y subunit nfyb-1)
- cpna-1 (Copine family protein 1)
- sax-3 (Protein sax-3)
- dct-17 (CUB-like domain-containing protein)
- lect-2 (Leukocyte cell-derived chemotaxin-2 homolog)
- mel-11 (cGMP-dependent protein kinase interacting domain-containing protein)
- gstk-2 (Glutathione s-transferase kappa 2)
- unc-22 (Twitchin;non-specific serine/threonine protein kinase)
- mlc-4 (Myosin regulatory light chain)
- nid-1 (Nidogen)
- egl-5 (Homeobox protein egl-5)
- vab-1 (Ephrin receptor 1)
- elp-1 (Echinoderm microtubule-associated protein-like elp-1;HELP domain-containing protein)
- rnf-5 (E3 ubiquitin ligase rnf-5;RING finger protein 5;RING-type E3 ubiquitin transferase)
- acr-23 (Acetylcholine receptor monepantel-1;Betaine receptor acr-23)
- glp-1 (glp-1/Notch intracellular domain)
- mak-1 (MAP kinase-activated protein kinase mak-1)
- clhm-1 (Calcium homeostasis modulator protein)
- mig-17 (Metalloprotease mig-17)
- sid-5 (Systemic RNA interference defective protein 5)
- pix-1 (SH3 domain-containing protein)
- mab-5 (Homeobox protein mab-5)
- nrf-5 (Nose resistant to fluoxetine protein 5)
- sec-22 (Vesicle-trafficking protein SEC22b)
- tmc-1 (Transmembrane channel-like protein 1)
- zyx-1 (Zyxin)
- smn-1 (Tudor domain-containing protein)
- let-502 (Rho-associated protein kinase let-502)
- par-4 (Serine/threonine-protein kinase par-4)
- ina-1 (Integrin alpha ina-1)
- rig-3 (Neuronal immunoglobulin domain-containing protein rig-3)
- alp-1 (LIM zinc-binding domain-containing protein;PDZ and LIM domain protein Zasp)
- unc-60 (Actin-depolymerizing factor 2)
- mom-2 (Protein mom-2)
- eya-1 (Protein phosphatase eya-1)
- unc-89 (Muscle M-line assembly protein unc-89)
- slo-1 (BK channel;Calcium-activated potassium channel slo-1)
- ceh-34 (Homeobox protein ceh-34)
- daf-12 (Nuclear hormone receptor HR3;Nuclear hormone receptor family member daf-12)
- dys-1 (Dystrophin;Dystrophin-1)
